Organism: Sus scrofa
Source: Gene Ontology annotations
Aspect: biological process
Evidence codes: IEA electronic annotation

Genes annotated directly: involved in, IEA (5):
CTNNB1, PRKDC, XRCC6, TCF7L2, XRCC5

Further genes annotated to more specific terms (49):
- ADAMTS1 (ADAM metallopeptidase with thrombospondin type 1 motif 1)
- ADIPOQ (adiponectin, C1Q and collagen domain containing)
- AIF1 (allograft inflammatory factor 1)
- ANG (angiogenin)
- APLN (apelin)
- APOD (apolipoprotein D)
- BMP2 (bone morphogenetic protein 2)
- CDH13 (cadherin 13)
- CDKN1A (cyclin dependent kinase inhibitor 1A)
- CNN1 (calponin 1)
- CTNNBIP1 (catenin beta interacting protein 1)
- DNMT1 (DNA methyltransferase 1)
- EDN1 (endothelin 1)
- EFEMP2 (EGF containing fibulin extracellular matrix protein 2)
- ELANE (elastase, neutrophil expressed)
- ERN1 (endoplasmic reticulum to nucleus signaling 1)
- FGF9 (fibroblast growth factor 9)
- FOXJ2 (forkhead box J2)
- GPER1 (G protein-coupled estrogen receptor 1)
- HBEGF (heparin binding EGF like growth factor)
- HES5 (hes family bHLH transcription factor 5)
- HMOX1 (heme oxygenase 1)
- HTR1B (5-hydroxytryptamine receptor 1B)
- ID2 (inhibitor of DNA binding 2)
- IFNG (interferon gamma)
- IGFBP3 (insulin like growth factor binding protein 3)
- IL10 (interleukin 10)
- IL12A (interleukin 12A)
- IL12B (interleukin 12B)
- IL18 (interleukin 18)
- IL6 (interleukin 6)
- JUN (Jun proto-oncogene, AP-1 transcription factor subunit)
- LDLRAP1 (low density lipoprotein receptor adaptor protein 1)
- MFN2 (mitofusin 2)
- MMP2 (matrix metallopeptidase 2)
- MMP9 (matrix metallopeptidase 9)
- MYOCD (myocardin)
- PDGFB (platelet derived growth factor subunit B)
- PDGFRB (platelet derived growth factor receptor beta)
- PIK3R1 (phosphoinositide-3-kinase regulatory subunit 1)
- PTGIR (prostaglandin I2 receptor)
- RGCC (regulator of cell cycle)
- SOD2 (superoxide dismutase 2)
- TGFB1 (transforming growth factor beta 1)
- TGFB3 (transforming growth factor beta 3)
- THBS1 (thrombospondin 1)
- TNF (tumor necrosis factor)
- TNFAIP3 (TNF alpha induced protein 3)
- TRIB1 (tribbles pseudokinase 1)

GO term: regulation of smooth muscle cell proliferation
Any process that modulates the frequency, rate or extent of smooth muscle cell proliferation.
Identifier: GO:0048660
Synonyms: regulation of SMC proliferation
Parent terms: is a regulation of cell population proliferation
Regulates: regulates smooth muscle cell proliferation
Child terms with annotated genes: positive regulation of smooth muscle cell proliferation (28); negative regulation of smooth muscle cell proliferation (22); regulation of vascular associated smooth muscle cell proliferation (24)
